Transcription factor: ZNF559 (zinc finger protein 559)
Organism: Homo sapiens
Source: ChEA3 tissue library, urinary
Content: genes co-expressed with the factor in samples of this tissue

Co-expressed genes (300):
ZNF814, ZNF320, ZNF558, ZFP14, ZNF606, NPIPB4, ZNF250, ZNF439, NKTR, UBAP1L, ZNF587, ZNF397, ZNF264, ZNF776, ZNF548, N4BP2L2, ABI2, ZNF844, ZNF506, ZNF549, ARL17B, ZNF780B, HERC2P9, NAIP, ZNF37BP,
SECISBP2, ICE2, THADA, ZNF562, ZNF605, ZNF266, ZNF559-ZNF177, ZNF544, NPHP3, ATG14, ZNF329, GPATCH2L, SMG1, CFLAR, ZNF84, DMTF1, TFDP2, PROX2, MPV17L, ZNF8, ZNF26, BMPR1A, MAPKAPK5, GK5, ZNF514,
GTF2IRD2, S100PBP, NAPB, ZNF708, POLR2J3, CEP43, ZNF587B, ZNF121, ZNF660, LRCH3, ZNF426, ZNF785, AC074141.3, ZNF431, ZNF846, ZNF69, ZNF557, SCAI, RBM5, KANSL1, UBN2, ZNF561, ZNF568, ZNF677, ANGEL2,
ZNF429, PIK3C3, ZNF440, TMEM67, L3MBTL1, RP11-437B10.1, PSMD10P1, ZNF100, MED17, ELMOD3, AGO3, ORC4, RFTN2, WDR27, EP400P1, ZNF253, ZNF630, TTLL3, RP11-474L11.5, LRIG2, WASH5P, CLHC1, AVL9, ZNF248, ZNF621,
VPS53, ZNF83, TAS2R4, CTD-2554C21.2, PIAS2, RP11-420K10.1, C6orf163, MGA, CTD-2245F17.3, ZNF546, NSUN5P1, ZNF555, USP8, MLH3, LRRC37A2, IPO5P1, XRRA1, TUT4, MBD5, GOLGA6L9, ZNF43, ZKSCAN1, SFT2D2, SLX4IP, SLC35A3,
CRLF3, ZNF225, ZNF793, MED28, FAM227A, RP11-124L9.1, PLEKHH1, RBM28, ZNF662, TOR1AIP2, CNKSR3, FNTA, SRP72P2, ZNF891, ZNF551, ZNF493, NRDE2, THAP6, ZNF141, HEMK1, ZNF268, ZNF726, CROCCP3, TSPYL3, ARIH1,
C3orf62, AP4S1, MLANA, AVIL, HERC4, NOPCHAP1, RUFY2, ZNF610, ZNF418, RSKR, SPDYE2, CERS5, RABL2B, ZNF430, CLN5, C8orf44, ZNF321P, BMS1P1, ZNF207, RPL32P3, SLC60A2, ZNF765, ZNF33A, ZNF20, NCBP3,
CEP95, TRAF5, CSPG4P12, BPTF, CBFA2T2, CATSPER2, ZNF788P, COA1, ZNF789, MAVS, CENATAC, PAAF1, ZNF611, ZBTB37, RP11-226E21.4, DPH6, SCAND2P, TRIM13, SRMP2, GPALPP1, NHLRC2, POU5F2, SPDYE10, SPG11, SPICE1,
HP1BP3, RP11-124L9.2, LETMD1, ZNF417, PCNX4, SENP6, ZNF674, ZNF738, RPAIN, ZBED5, RPAP2, ZNF619, ZC3H14, GPRASP3, KATNBL1, LUC7L, MRNIP, RP4-633I8.3, TSHZ2, TBCK, ZNF235, ZNF224, VPS13B, SCAF11, MRTFB,
ALG9, SENP5, PCSK7, ZNF347, XPNPEP3, KIAA1328, C12orf76, BTBD18, DNAJC24, PCBD2, HINFP, LINC02210, ZNF714, TMEM170A, MDM4, INTU, OGA, ZNF135, RP1-168P16.3, ZNF154, SHPRH, DRC8, USP49, AGBL2, CEP68,
CTD-2026D20.3, SPDYE16, TTYH1, TAS2R13, TSEN2, DLEU1, PGAP1, EFCAB5, ZNF528, FSIP2, PARP6, ARHGAP28, CLK4, RAD51B, AC002543.2, ZNF552, VMAC, FAM221A, MTO1, ZNF433, CLK3, TIGD1, ZNF675, SENP7, TAF8,
STAG3L5P, ZNF470, GFOD2, TMEM45A, GTPBP10, ZNF345, ZNF772, ECT2L, HCAR1, ZNF252P, TRIM52, ANKDD1A, SBF2, POGZ, SSBP2, RP5-1100E15.4, PPIP5K2, ZBTB8B, CTC-559E9.6, ZNF280D, RP11-11M20.2, ZMYM2, GS1-124K5.2, PAPOLG, RILPL1
